Set: gpr119
Organism: Homo sapiens
Source: Harmonizome dataset GeneRIF Biological Term Annotations
Set type: biological term
Association: gene-biological term associations from literature-supported statements describing functions of genes
Measurement: association by literature curation
G protein-coupled receptor 119. This gene encodes a member of the rhodopsin subfamily of G-protein-coupled receptors that is expressed in the pancreas and gastrointestinal tract. The encoded protein is activated by lipid amides including lysophosphatidylcholine and oleoylethanolamide and may be involved in glucose homeostasis. This protein is a potential drug target in the treatment of type 2 diabetes.[provided by RefSeq, Jan 2010] (NCBI Entrez Gene Database, 139760)

Genes (5):
- ABCA1 (ATP binding cassette subfamily A member 1)
- DPP4 (dipeptidyl peptidase 4)
- FFAR1 (free fatty acid receptor 1)
- FFAR2 (free fatty acid receptor 2)
- GPR119 (G protein-coupled receptor 119)
